Organism: Homo sapiens
Source: miEAA, NPInter mature

microRNAs (1):
- hsa-miR-139-3p

microRNA set: NONHSAG048426
